microRNA set: protein localization to nuclear pore (GO:0090204)
Species: Mus musculus
Database: miEAA, GO Annotations indirect mature

microRNAs (20):
mmu-miR-709, mmu-miR-3089-5p, mmu-miR-324-3p, mmu-miR-149-5p, mmu-miR-26a-5p, mmu-miR-10a-5p, mmu-miR-1195, mmu-miR-425-5p, mmu-miR-5135, mmu-miR-10b-5p, mmu-miR-876-5p, mmu-miR-665-3p, mmu-miR-706, mmu-miR-139-5p, mmu-miR-339-5p, mmu-miR-1199-5p, mmu-miR-15a-5p, mmu-miR-1912-3p, mmu-miR-1194, mmu-miR-298-5p
